# Abnormal bronchus physiology

Organism: Homo sapiens
Source: Human Phenotype Ontology gene annotations

Any anomaly of the function of the bronchi.

Genes with this phenotype in their diseases (1):
- IFNGR1 (interferon gamma receptor 1): immunodeficiency 27A (OMIM:209950)

Further genes annotated to more specific terms (26):
- AARS1 (alanyl-tRNA synthetase 1)
- ACAN (aggrecan)
- ALOX5 (arachidonate 5-lipoxygenase)
- ATRX (ATRX chromatin remodeler)
- CARS1 (cysteinyl-tRNA synthetase 1)
- CCL11 (C-C motif chemokine ligand 11)
- DBR1 (debranching RNA lariats 1)
- ERCC2 (ERCC excision repair 2, TFIIH core complex helicase subunit)
- ERCC3 (ERCC excision repair 3, TFIIH core complex helicase subunit)
- GALNS (galactosamine (N-acetyl)-6-sulfatase)
- GTF2E2 (general transcription factor IIE subunit 2)
- GTF2H5 (general transcription factor IIH subunit 5)
- HLA-G (major histocompatibility complex, class I, G)
- HNMT (histamine N-methyltransferase)
- IL13 (interleukin 13)
- IRF4 (interferon regulatory factor 4)
- MPLKIP (M-phase specific PLK1 interacting protein)
- MUC7 (mucin 7, secreted)
- PTGER2 (prostaglandin E receptor 2)
- RNF113A (ring finger protein 113A)
- SCGB3A2 (secretoglobin family 3A member 2)
- SDHD (succinate dehydrogenase complex subunit D)
- TARS1 (threonyl-tRNA synthetase 1)
- TBX21 (T-box transcription factor 21)
- TNF (tumor necrosis factor)
- TSPYL1 (TSPY like 1)

Identifier: HP:0025427
Parent terms: is a Abnormal respiratory system physiology
Child terms with annotated genes: Bronchoconstriction (26)
